HNF1B (HNF1 homeobox B)
Homo sapiens, ChEA3, ReMap ChIP-seq library

Content: genes near the strongest ChIP-seq peaks of the factor, merged over experiments

Putative targets (1453):
ITGB1-DT, KLF6, MIR6076, C1orf116, PFKFB2, ZFP36L1, MIR21, RIN2, SNORD114-26, SNORD114-27, RNF43, SNORD114-28, SNORD114-25, RNU6-450P, SNORD114-29, SNORD114-24, ASPH, MIR4470, SNORD114-23, SNORD114-30, SNORD114-22, SNORD114-31, CASC19, SNORD114-21, LAMB1,
SNORD114-20, ARHGAP26-AS1, KYNU, SNAP25-AS1, ARID5B, PYGB, LINC00184, GRAMD2B, ELF3-AS1, H3C4, SNORD114-19, H2AC7, TFAP2A-AS1, H2BC7, SNORD114-18, ABALON, TOX3, TM4SF4, DUSP6, H4C4, SNORD114-17, TRHDE-AS1, TFAP2A, MANCR, SNORD114-16,
H4C5, RIPK4, ELF3, PTPN14, RNU6-117P, BCL2L1, SNORD114-15, UGDH-AS1, EPHA2, UGDH, ZNRF3-AS1, SNORD114-14, BICC1, MYOF, PCAT1, LRATD2, H1-2, F2RL1, LINC01843, H3C3, H2BC8, H2AC8, H2BC3, H2BC5, SNORD114-13,
DEPDC1B, RNA5SP205, SLC3A1, H2BC6, MIR1208, H1-4, H2AC4, RN7SL541P, YOD1, COL17A1, H3C2, LAMC1, DSCAML1, ADRA1B, IRF2BP2, ANXA2, SNORD114-12, RNU4-10P, EDN1, GLRX, JAG1, ID1, HOXA-AS2, SMAD3, SNORD114-11,
PDZD8, MIR3193, HAVCR1, H4C8, CAPN2, RN7SL706P, RNU6-433P, RN7SL398P, LINC01303, SNORD114-10, FXYD2, H4C2, NR5A2, LINP1, ANXA3, RNU6-456P, RHOBTB3, ACSL5, VEZF1, JADE2, HOXA2, RNY4P34, LINC02532, MIR6740, MIR587,
RNU7-196P, H3C6, NRIP1, SNORD114-9, RNU6-384P, RNA5SP308, MIR5689HG, CCN1, LINC01818, DCUN1D3, ERI2, PHLDB2, SESTD1, LYRM1, LINC00518, ETS2, PADI1, MIR29B1, ITGB1, SACK1B, CD2AP, PELO, HOXA-AS3, ITGA1, ERRFI1,
HFE, ZBED11, FBXL5, HM13-AS1, SGMS2, MIR6090, RNU6-524P, MIR29A, CDC42EP1, PDGFC, HOXA4, C10orf67, FGA, LBR, DDAH1, PDLIM5, THAP9, HMGN4, SNORD114-7, THAP9-AS1, TMEM212, SEC31A, S100A10, RNU6-406P, RNU6-1098P,
MIR2117, MIR2117HG, BCL10, BCL9, CUEDC1, KRT19, MIR5689, HOXA1, NHS-AS1, H4C1, LINC02535, DNMBP-AS1, HOTAIRM1, LINC00974, ZBTB38, SPINK1, EHF, RNU6-838P, TMEM156, HEXB, PCDH7, TCF7L2, RNU6-609P, ENC1, CTBP2,
MIR6814, LINC01554, ATP1B1, PLD1, MIR4280, LINC00189, H3C1, FOXQ1, PAQR9, DSG2, BACH1, U2SURP, LINC00973, MIR222HG, ITGB6, PAQR9-AS1, NUMB, CAV1, MIR30A, LINC02038, MIR218-1, RN7SL208P, FGB, H2AC6, LINC02324,
KRT15, RNU6-1093P, TMEM62, H2BC4, GPR39, ATXN1, LINC02530, ARL14, CAPZA2, PARD6B, MIR3140, MKKS, AREG, SRI, RN7SKP115, HES1, MTUS1, ADGRF1, NRP1, ANXA10, KCTD3, SLX4IP, CALM2, SNORD114-6, LINC02205,
ITGA2, WWC3, PLAU, CYP1B1, MIR5197, RASGRF2-AS1, SUCNR1, KAAG1, TUFT1, RERE, WWC1, RASGRF2, RN7SKP34, RBM47, TMEM51-AS2, COL21A1, DCDC2, MMP13, RN7SKP226, TMSB4X, H1-1, AMIGO2, H4C3, PCED1B, MIR548Q,
TGM2, SACK1C, LINC00887, SNORD114-5, LGR4, CP, LINC01333, RNU6-1248P, MTAP, LINC02454, CARMIL1, MMAA, RNU6-545P, RNU6-158P, RNU6-716P, DCAF8L2, SNORD114-4, TM4SF1, TM4SF1-AS1, IRF1, H1-3, RNF19B, TRPC6, EHD4-AS1, UTRN,
SKA2, MIR190A, PRR11, CAMK2N1, H1-6, TAGLN2, DHX15, LINC00705, MIR301A, LINC02869, ITGA6, LINC01331, MIR5702, MIR6510, SNORD114-3, TNFSF18, MIR554, MLPH, RNU6-855P, KLHL5, ANXA11, RN7SL814P, TM4SF18, STX18-IT1, ZSWIM6,
MIR4450, ABLIM1, LINC00629, EPB41L5, RARA, EFNA5, LGALS2, MPZL2, MIR424, USP25, MIR503HG, MIR1293, MIR503, GRB7, SNORD114-2, HNRNPA0, LINC02453, MIR583, PLLP, LINC01349, MIR454, MIR31HG, EREG, BMAL2, HABP2,
LINC01589, SGPP2, C9, ASAP2, LINC02901, LURAP1L-AS1, RNU6-710P, MAGI1-IT1, C10orf55, CALML3-AS1, SPSB2, RNU4-90P, LINC00857, HM13, SRSF1, PLEKHG3, LTBP2, RNU6-560P, SNORD114-1, EZR-AS1, H2BC10, RNU6-391P, EPB41L1, MIR4645, CFAP45,
LINC00520, MIR4259, PRDM10-DT, SULT1E1, SRSF10, PRDM10, HCG11, MET, RNU2-58P, HOXA5, LINC01714, ABLIM3, INAVA, VCAN, CCDC198, GPAT3, LINC03040, TMEM169, ZNF438, FOXF2-DT, EZR, CHST3, DPP4, FGG, B3GALT5-AS1,
MCL1, HHEX, RASSF6, RNU6-1161P, CGN, CALML3, PECR, VIM, ITIH2, RNU6-175P, UBALD2, SERPINB1, H3C8, WWTR1-IT1, RNA5SP302, MIR542, KLF5, TPX2, RN7SL151P, LGSN, MIEN1, TMCC3, SACK1C-AS1, ANKRD40, LINC01058,
KRT7, MAP3K9, MIR222, AFF1, ZPLD1, MIR450A2, EIF6, MIR4802, MIR450A1, FTSJ1, VIM-AS1, LINC02057, MIR450B, MGAT5, SLC20A1, MIR221, MMP7, RNU6-189P, RNU6-1291P, LRRC1, SYNE2, TINAG, RNU4ATAC9P, NIPAL3, TNFRSF10A-AS1,
RNU7-45P, LINC02157, CFLAR, ADAMTSL4-AS1, UQCRHL, LINC02332, MIR6870, DGLUCY, UBC, RPS6KA5, SLC39A10, ABCB11, PIK3C2B, CXCL8, PRKCA-AS1, RHPN2, DAD1, KRT7-AS, RN7SL735P, HKDC1, MIR3679, CARD6, UBASH3B, VSIG2, MIR370,
LINC01827, H4C6, LINC01847, SNORD113-9, STPG1, RN7SL174P, RN7SL329P, PPTC7, SFR1, RNU6-502P, EIF1, MDM4, RNU6-299P, H2BC13, H2AC13, SPATA9, NT5DC3, H3C10, ARF6, ELOVL6, SPMIP3, GALNT7, MGLL, LINC02473, IL18,
RNU6-1324P, RN7SL130P, RPL7, MIR5188, GOLGA7B-DT, MTHFD2L, CPM, RDUR, LINC01948, GOLGA7B, SOAT1, MIR4728, LINC02313, ARSJ, RNU6-971P, TMCO4, KRT86, SH3RF1, CENPF, LUCAT1, UBR1, TMEM139, RNU7-20P, TGFB2, RNU1-7P,
MIR8066, TGFB2-AS1, CDC6, ADGRA3, CARINH, HS1BP3-IT1, ESAM, MT-ND5, MT-TL2, MT-TS2, RN7SL215P, MT-TH, BCL6, LINC01186, LAMB3, CLECL1, RNA5SP429, LINC00472, ENDOD1, SYT13, OCIAD2, RNU6-570P, SMG7, SMG7-AS1, ZNF608,
RDH10, LPP-AS2, TNFRSF10D, MT-ND4, MT-ND4L, MT-ND6, CDIN1, MT-TR, MT-TE, MT-CYB, ADGRF5, SNORD113-1, MT-ND3, RNU4-38P, OGT, MT-TG, ANTXR2, KIF13B, ENO4, MIR4707, MT-TT, PRKAB1, SPRY1, HAUS4, ANXA1,
LIMCH1, SNORD113-8, PTP4A1, MT-TP, HSPA12A, MRPS23, LPP, MUL1, GCNT3, H2AC14, MIR4714, MT-CO3, RN7SL297P, RN7SL218P, SMAD7, DEFB1, H2BC14, KLHL3, DHRS3, DCP2, BST1, WWC3-AS1, TEX12, NPC1, SH3PXD2A-AS1,
TMPO, MT-ATP6, H4C9, GOLT1A, TCN1, F2R, SLC44A3, MT-ATP8, MT-TK, CLIP4, MIR30C2, CARD10, G0S2, PKP2, ERBIN, HNF1A, RPL37, GTPBP4, RNU6-733P, HAPLN1, TERF2, CEP55, RTKN, CD55, LINC00862,
LHFPL3-AS2, CDH1, PTHLH, MT-CO2, TANK, SNORD113-2, DDIT4-AS1, CD69, MT-TD, MT-TS1, LIPH, LINC00525, LINC02300, HNF1A-AS1, MED13, RN7SL418P, PNMA1, GPATCH1, TGFA, SOX2, PLRG1, LINC01348, EHD4, SUPT4H1, KRT18,
LRAT, TMPO-AS1, PLA2G4E-AS1, H2AC11, ST18, SNORD113-7, H2BC11, IRF2BPL, RNA5SP44, ENO1-AS1, KRT8, RGS1, HMGA1, TRIM37, ENO1, REPIN1, CLNK, MT-CO1, MT-TY, MT-TC, RNU6-928P, SOX5-AS1, MT-TN, CXCL3, CMAHP,
KRT13, MT-TA, MIR6730, LINC00592, LINC01483, SLC38A5, LINC00601, LINC02874, MT-TW, LINC01695, TGFBR2, RN7SL820P, RN7SL186P, RNU6-776P, MIR4796, RPPH1-3P, SNORD113-3, GPR160, NR2E3, C1orf52, ITPRID2, PKHD1, RN7SL445P, RNA5SP445, LIMA1,
RNU6-11P, RNU6-157P, LRRC23, LINC01335, MIR3138, TRAF4, TSPAN15, MIR6728, MIR4639, CHML, PDP1, MPZL3, MLLT3, MIR6835, DDIT4, RNU6-270P, RN7SL600P, TMCO5A, MIR2276, SNORD113-6, ADGRG7, CASC22, INO80B, BARX2, INO80B-WBP1,
LINC00624, MT-ND2, MIR1262, RNU6-925P, MT-TM, MT-TQ, SNORD72, LINC01588, MACC1, MT-TI, CASP2, NID2, TRAPPC13, NPAS2, MIR936, TAAR2, HMGCS2, RNU6-41P, TYW3, GPRC5C, LINC02288, LINC01091, ABHD4, RNA5SP48, S100Z,
MIR199A2, GUCY1A1, LINC01819, CRYZ, DNM3OS, DPYD, SNORD113-5, ZNF507, RNU6-123P, MRPL15, MT-ND1, TINAGL1, ERAP2, MT-TL1, GADD45A, TSPAN5, FAM110C, GPRC5A, RNU6ATAC2P, RNU6-1031P, GSTK1, POLD4, LINC01204, MIR4776-1, SNORD113-4,
JUP, RNA5SP219, SCYL3, OSGIN2, DHRS9, ITGB3, LEAP2, LINC01708, H2BC12, MIR379, EXT1, RNU6-293P, RNU4-47P, RNU6ATAC32P, ITGA3, H2AC12, LINC02478, TRIM23, RN7SKP140, KLF3-AS1, LINC00837, LINC01517, TNS3, RARRES2, ZBED10P,
ARHGEF19-AS1, LIAS, MIR4276, KRT9, MIR6827, MIR3143, LINC02240, RPL9, AMOTL2, MT-RNR2, MT-TV, HIP1R, ZNF217, SRSF8, IFFO2, LINC00339, SLC38A2, RNU4-50P, MIR378D2, MIR5572, SHB, KISS1, CYYR1-AS1, ZNF775, ERAP1,
MED18, KLF3, RN7SL401P, LGMN, BFSP1, ACTR3C, RN7SL108P, WBP1, RN7SL535P, PIGR, RN7SKP11, IFT56, MMP24OS, NT5E, DSG1-AS1, CXCL2, GOLGA5, MT-RNR1, CELA3A, RN7SL846P, ELK4, MT-TF, LINC02082, GDF9, RNU6-304P,
CRYZL2P-SEC16B, RN7SL254P, UQCRQ, DSTN, CYP2E1, LINC03042, FAM184A, KCNK5, EPCAM, FCAMR, SOCS3, MIR4799, STRN3, TRUB1, HOXA6, TLCD1, SNTB1, APP, LRRC61, CLDN23, LINC01825, LIFR, LINC01845, SLC4A4, CLTRN,
CDC42SE2, RN7SKP239, USP53, NRG3, STPG4, LINC01635, RNA5SP448, LINC00640, VCAN-AS1, PLS3-AS1, RNA5SP155, NRGN, IL20RA, SLC25A45, TTI1, MAL2, RPRD1B, SPACA1, SPAG9, RNF157, RNU6-128P, CITED4, GLYCTK, ANKRD2, MIR214,
RNU6-1105P, WDR82, RAPGEF2, RN7SL473P, AFAP1, RNU6-540P, PLK2, PCSK6, LINC01752, BCAT1, HGD, H4C7, ZNF281, TGFBI, USP3, STX3, RALGPS2, AJUBA, AP4S1, RNA5SP158, LINC01423, PLAAT4, IGF2BP2, MIR938, WDR1,
ID2, ARHGAP12, LINC00519, LINC01148, H4C11, CNOT11, SNHG4, LINC01619, EML4, APEX1, OSGEP, ARHGAP21, TBC1D8, IRF2BP1, CD38, CBLIF, C1orf220, CCDC190, ARHGEF38-IT1, SNORD65C, RIPPLY1, LAD1, RBCK1, UPP1, PLS3,
RNU6-1299P, NEK8, MIR411, HSD11B1, AHNAK, BHLHE41, ARHGEF12, OLMALINC, SNORA74D, PTRH2, B4GALT1-AS1, CCNG2, FLRT3, GAL3ST1, ABCC2, RNU7-186P, MREG, B4GALT1, TBPL2, MIR1260B, RNU6-800P, VMP1, PTEN, TRDMT1, RNU6-413P,
LNPEP, GPX2, FGD6, KLLN, HOGA1, LNX1-AS2, GSR, FRMD8, AGR2, LINC02526, KLHL33, SNORA74A, INPP5F, VEZT, RNU7-30P, RNA5SP396, FRK, SPINK5, CEP63, MIOS, LINC02457, DKK1, NSA2, RNU6-1211P, LRRC31,
RNA5SP444, GAPLINC, PRKG1-AS1, RN7SKP145, MIR299, NTRAS, RNF186, GFM2, PIP4P1, TOM1L1, TNS4, RDH11, RDH12, VPS37B, LINC02028, CLCF1, GMNN, LINC00543, DDC, RN7SKP119, H4C12, CLDN2, KPNA7, HOXA3, TRNP1,
RN7SL369P, NUDT9, OTUD1, HS3ST1, CXCL1, PDLIM1, EIF4A2, PNP, LINC01173, RNU6-952P, WWTR1-AS1, TRIB2, FZD4, ANAPC13, LINC02101, SLC2A9, SMOX, C5orf46, FAM114A1, MIR574, LINC01781, RNA5SP184, H3C7, FAM135A, SCGB3A2,
INO80C, MIR3148, CAHM, LINC01985, QKI, MAML2, ARID3B, RNU6-740P, TXNDC11, TBPL1, PLCB4, SLC7A11, TMC5, TC2N, SMIM29, CXCL5, CXADR, LINC01702, ARHGAP8, PKM, ALCAM, RN7SL341P, ID2-AS1, ARL2BP, SSPN,
CLOCK, RNU7-55P, BTG1, ANKRD31, RNA5SP382, MIR3692, PXN, LINC02491, YAP1, FIGNL1, H2BC9, EFEMP1, DDC-AS1, SNORD4B, RNU4ATAC15P, EIF3A, YPEL2, TEP1, LINC01526, MIR7854, TRAC, RGS2, SNORD42A, RNU6-10P, BCO2,
KCTD4, PTCSC2, SLC16A12, NEK7, CCL28, SCEL, PIP4K2A, H2BC15, PF4V1, HERC3, RNU6-418P, ANKRD1, SLAIN2, GPRIN3, SNORD2, IL6R-AS1, RNU6-1285P, LINC02310, RN7SL163P, CCDC26, GUCY1B1, UPK1B, SEMA3C, AHNAK2, RNU6-574P,
SULT1C2, ARHGAP5, CXCL6, DHX9, ZFAND5, SNORA11B, DUSP1, PPP2R2D, IQCJ-SCHIP1-AS1, TES, H2AC15, MIR3936HG, LINC02098, ACOT12, TMEM78, SLC22A5, ILRUN, LINC01132, DCBLD2, TLR10, ACTR3, MIR6811, LINC01745, RNU5A-8P, CDC42BPB,
RNU6-251P, LINC00336, RN7SL734P, APOH, TPI1, ATP5F1EP2, TNFRSF10B, CTAGE1, ZC3H12C, EVC, CABLES1, ATAD1, SCOC, SNORD4A, MIR4269, MIR135A1, RN7SL200P, CD109, RUNX1, PNRC2, MIR380, MRPL33, SNORD112, RN7SL481P, SPTLC3,
SF3B4, DHRS13, RNU6-20P, HK2, SIL1, DACT2, ARHGAP5-AS1, LINC02912, RNU6-1263P, PTPRJ-AS1, IRAK3, MATR3, RIPK2, RAP2B, IFIT3, RNY3P13, AHSG, MTMR11, RNU6ATAC18P, LINC01713, GRHL2, LINC00970, RN7SL653P, RNY1P8, MIR548AX,
RN7SKP111, BAK1, GDA, BCL11A, RN7SKP69, DNAAF9, DSCR10, TBX19, CNNM1, LINC01436, RNU6ATAC11P, LINC02204, GSAP, SPATS2L, SLC18A2, RN7SL552P, ABRAXAS1, RNU6-961P, WWC2-AS2, FUT4, PIWIL4, PRKCA, WWC2, IL1A, F11R,
ARHGEF38, ADTRP, ECT2, MIR4505, AKR1E2, VEGFA, RNU6-49P, RNU7-69P, CFLAR-AS1, TNFSF15, SULT1C4, CDC42EP4, RN7SL140P, XTBD1, ARFGEF2, RN7SKP30, CPA1, MIR1197, RFESD, DESI1, XRCC6, GPBAR1, ABCC4, ADD3, MIR4652,
MIR1248, SNORA81, NKILA, BIRC3, SDC4, TLR1, TLR6, RNU6-1226P, LINC00173, FSBP, IL6R, PLAAT3, PGAP3, DUSP19, LINC02331, LINC01770, VWA1, LRRC58, TCEANC, SUSD1, LUC7L3, PHGDH, SNORD96B, MID1IP1-AS1, MIR323A,
MIR6747, UBXN8, LINC01094, RNA5SP38, SIX4, RHOB, ADGRG6, EVC2, TNFAIP8, RIOX1, BNC1, EDRF1, MOGS, MAML3, RASA3-IT1, RNA5SP143, RAB3B, MIR3175, UNC5CL, FAM89A, MIR1178, LINC00511, ENTPD7, IGFL1, ERP27,
HMG20A, CDH6, SAMD4A, PMEPA1, KIF12, RNU6-921P, SYTL2, IL10, SNORA63, NT5C2, MYL4, RNU2-56P, RN7SKP273, LINC00326, SNORD42B, MIR3936, TRAJ1, NMT2, MARCHF10, BACE2, TMEM123, LINC01910, RHOF, SNORD83B, MIR758,
PANK1, MIR3197, RNU6-464P, GCM1, MIR4762, GRPEL2, RN7SKP193, MAOB, PDXK, BACE2-IT1, PEAK1, SNORA4, LINC02915, LINC01089, FAM161B, LINC00112, MIR6843, FHDC1, ZC3H7A, TMEM212-IT1, ATR, GPBP1, RNU7-195P, EID1, ARHGAP29,
C10orf62, SETD1B, TNIP1, MIR4729, COQ6, RNA5SP85, RNU2-13P, HIF1A, LINC01504, PRSS23, SH3RF2, PNN, RN7SKP116, MMP10, RNU1-133P, RNU6-140P, LINC01722, LINC01723, SHANK2, LINC00479, ALG14, RN7SL14P, HIF1A-AS1, MEG8, PLS1,
FAM174B, KIAA0319, KIAA1671, LINC01883, GRHL3, TFPI, C6orf132, KLB, RNA5SP285, VCL, TDP2, ACOT13, LYPLAL1-DT, ZNRF3-IT1, LURAP1L, MYLIP, SEMA6A-AS2, ID4, RNU6-898P, TBC1D14, LYPLAL1, RNU6-680P, ZFAND3, PAICS, AMELX,
TK2, PPAT, CKLF, CPA5, CKLF-CMTM1, ASMER1, LMAN2, ZNF341-AS1, ATP11A, SNORD83A, SQOR, RNU6-8, MERTK, RN7SL2, SHC4, TECR, CHMP4B, WDR89, SEMA6A, MIR3128, RGS14, C8orf34-AS1, PRSS22, CDC42BPA, LINC01426,
DUSP5, FOXB1, GALM, IER5, SNORA70F, RPL23A, TRAJ2, PORCN, CYB5B, ADAM9, HSD17B2, RNU6-7, HELZ, IGFBP7-AS1, TM2D2, LINC00111, MIR548G, C8orf34, ACTN4, LINC00222, CPNE8, RNU6-1330P, PMF1, PMF1-BGLAP, NPY1R,
RNU6-869P, RNU6-503P, MIR920
